Organism: Homo sapiens
Source: CellMarker 2.0
Tissue: Vocal cord
Condition: Laryngeal Squamous Cell Carcinoma

Marker genes (2):
- IGHG3 (immunoglobulin heavy constant gamma 3 (G3m marker)): experiment (PMID 32638385)
- IGHG4 (immunoglobulin heavy constant gamma 4 (G4m marker)): experiment (PMID 32638385)

Cell type: Plasma cell, Vocal cord, Laryngeal Squamous Cell Carcinoma
Cell Ontology: CL:0000786
Papers: Cellular heterogeneity landscape in laryngeal squamous cell carcinoma. International journal of cancer 2020 (PMID 32638385)
